Organism: Mus musculus
Source: singleCellBase
Tissue: Heart

Markers, PMID 30075129 (2):
Nrp1, Efnb2

Cell type: Arterial cells, Heart
Papers: Endothelial Regeneration of Large Vessels Is a Biphasic Process Driven by Local Cells with Distinct Proliferative Capacities
